Organism: Gallus gallus
Source: Gene Ontology annotations
Aspect: biological process
Evidence codes: IEA electronic annotation

Genes annotated directly (1):
- BCR (BCR activator of RhoGEF and GTPase): involved in, IEA

Further genes annotated to more specific terms (1):
- PLCB1 (phospholipase C beta 1)

GO term: negative regulation of cellular extravasation
Any process that stops, prevents, or reduces the frequency, rate, or extent of cellular extravasation.
Identifier: GO:0002692
Synonyms: down regulation of cellular extravasation; down-regulation of cellular extravasation; downregulation of cellular extravasation
Parent terms: is a negative regulation of leukocyte migration; is a regulation of cellular extravasation
Regulates: negatively regulates cellular extravasation
Child terms with annotated genes: negative regulation of monocyte extravasation (1)
